PLXND1 (Homo sapiens): relations recorded in curated interaction databases

PLXND1 interacts with ARL3 (BioGRID) [PMID 35844135]; C1orf54 (BioGRID) [PMID 33961781]; CD81 (IntAct) [PMID 32900848]; CIT (BioGRID) [PMID 31586073]; DNASE1L1 (BioGRID) [PMID 33961781]; FBXO2 (BioGRID) [PMID 33961781]; H1-4 (IntAct/BioGRID) [PMID 30021884]; HOXB5 (IntAct/BioGRID) [PMID 32296183]; KDR (BioGRID) [PMID 26037503]; LGALS1 (BioGRID) [PMID 33961781]; MACF1 (IntAct/BioGRID/HPRD) [PMID 12421765]; NR4A1 (IntAct) [PMID 24139859]; NRP1 (BioGRID) [PMID 26037503]; PRKN (BioGRID) [PMID 35256949]; PTCH1 (BioGRID) [PMID 33961781]; SEMA3E (IntAct) [PMID 17318185]; SEMA4A (IntAct/HPRD) [PMID 17318185]; SFTPC (BioGRID) [PMID 33961781]; SPDL1 (BioGRID) [PMID 30258100]; TGOLN2 (BioGRID) [PMID 35696571]; TOP3B (BioGRID) [PMID 35748872]; TRIM25 (BioGRID) [PMID 29117863]; VIRMA (BioGRID) [PMID 29507755].
PLXND1 is in a complex with NRP1 (CORUM) [PMID 15239958]; SEMA3C (CORUM) [PMID 15239958]; SEMA4A (CORUM) [PMID 17318185].